Organism: Sus scrofa
Source: Gene Ontology annotations
Aspect: molecular function
Evidence codes: IBA biological aspect of ancestor; IEA electronic annotation

Genes annotated directly (1):
- NIT2 (nitrilase family member 2): enables, IEA; IBA

GO term: omega-amidase activity
Catalysis of the reaction: a monoamide of a dicarboxylic acid + H2O = a dicarboxylate + NH4+. Substrates include 2-oxosuccinamate and 2-oxoglutaramate, which get converted to oxaloacetate and 2-oxoglutarate, respectively.
Identifier: GO:0050152
Synonyms: w-amidase activity
Parent terms: is a hydrolase activity, acting on carbon-nitrogen (but not peptide) bonds, in linear amides
